# gallbladder adenocarcinoma

Organism: Rattus norvegicus
Source: Alliance of Genome Resources disease annotations
Evidence codes: IEA electronic annotation

A gallbladder carcinoma that derives from epithelial cells of glandular origin.

Associated genes (4):
- Ace (angiotensin I converting enzyme): implicated via orthology, IEA based on ACE (Hsa)
- Cdk1 (cyclin-dependent kinase 1): marker via orthology, IEA based on CDK1 (Hsa)
- Ddr2 (discoidin domain receptor tyrosine kinase 2): implicated via orthology, IEA based on DDR2 (Hsa)
- Ifitm1 (interferon induced transmembrane protein 1): implicated via orthology, IEA based on IFITM1 (Hsa)

Identifier: DOID:3500
Synonyms: adenocarcinoma of the gallbladder
Parent terms: is a adenocarcinoma; is a gallbladder carcinoma
